microRNA set: TRIF-dependent toll-like receptor signaling pathway (GO:0035666)
Species: Rattus norvegicus
Database: miEAA, GO Annotations indirect mature

microRNAs (3):
- rno-miR-181c-5p
- rno-miR-199a-5p
- rno-miR-27a-3p
